Organism: Mus musculus
Source: Alliance of Genome Resources disease annotations
Evidence codes: IEA electronic annotation

Associated genes (1):
- Gfer (growth factor, augmenter of liver regeneration): implicated via orthology, IEA based on ERV1 (Sce)

Further genes annotated to more specific terms (5):
Amph, Bin1, Bin2, Map3k20, Speg

Disease: autosomal recessive centronuclear myopathy
A centronuclear myopathy that has material basis in autosomal recessive inheritance.
Identifier: DOID:0111216
Synonyms: AR-CNM; centronuclear myopathy, recessive; myotubular myopathy, autosomal recessive
Parent terms: is a autosomal recessive disease; is a centronuclear myopathy; is a congenital structural myopathy
Child terms with annotated genes: centronuclear myopathy 2 (3); centronuclear myopathy 6 with fiber-type disproportion (1); centronuclear myopathy 5 (1)
